Set: Hair Follicle Keratinocyte Apoptosis
Species: Homo sapiens
Database: Enrichr library Elsevier Pathway Collection
Set type: genes taking part in a curated pathway
Resource: http://www.transgene.ru/disease-pathways/

Genes (39):
JAK1, MAPK3, LRP6, DVL1P1, WNT10B, SOS1, TNFRSF1A, BAX, BCL2L11, BCL2, TGFBR2, TGFB1, STAT3, WNT3A, TNF, FRAT1, AXIN2, MAPK1, IL6ST, RAF1, AXIN1, IL11RA, GSK3B, MAP2K1, MYC,
TP53, DKK1, JAK2, FZD5, DVL1, GRB2, STAT1, WNT10A, TGFBR1, CTNNB1, PTGS2, IL6, PTGDS, MAP2K2
